Disease: testicular lymphoma
Species: Homo sapiens
Database: Rat Genome Database disease ontology annotations
Identifier: DOID:12253
Synonyms: lymphoma of the testis; malignant lymphoma of testis
Parent terms: is a lymphoma; is a testicular cancer
Evidence codes: IGI genetic interaction

Genes annotated directly (1):
- MYD88 (MYD88 innate immune signal transduction adaptor): IGI PMID:28868954
